Organism: Mus musculus
Source: MSigDB 2026.2.Mm, Mammalian Phenotype Ontology

Members (8):
Clps, Cyp7a1, Cyp8b1, Eif2ak3, Nkx2-3, Sar1b, Slc10a2, Tnf

Gene set: MP_STEATORRHEA
passage of large amounts of fat in the feces due to the inability to digest and absorb it
Exact source: MP:0002791
